# regulation of chromosome segregation

Organism: Escherichia coli K-12
Source: Gene Ontology annotations
Aspect: biological process
Evidence codes: IGI genetic interaction; IMP mutant phenotype

Any process that modulates the frequency, rate or extent of chromosome segregation, the process in which genetic material, in the form of chromosomes, is organized and then physically separated and apportioned to two or more sets.

Genes annotated directly (1):
- mreB (dynamic cytoskeletal protein MreB): acts upstream of or within, IMP PMID:14517265; IGI with mreC, mreD PMID:19187760

Identifier: GO:0051983
Parent terms: is a regulation of cell cycle process
Regulates: regulates chromosome segregation
